Structure: enteric ganglion
Species: Mus musculus
Database: Alliance of Genome Resources curated wild-type expression
Identifier: EMAPA:35312
Parent terms: is a autonomic ganglion; part of enteric nervous system
Aspect: anatomical structure

Genes expressed here (19):
- Akt1 (Akt serine/threonine kinase 1): (TS28, immunohistochemistry) PMID:19914172
- Casp3 (caspase 3): (TS27, immunohistochemistry) PMID:17355878
- Dst (dystonin): (TS27, immunohistochemistry) PMID:9242412
- Fgf13 (fibroblast growth factor 13): (TS26, RNA in situ) PMID:10644718
- Gfap (glial fibrillary acidic protein): (TS28, immunohistochemistry) PMID:18351668
- Gfra4 (glial cell line derived neurotrophic factor family receptor alpha 4): (TS28, RNA in situ) PMID:10860579; (TS27, RNA in situ) PMID:10860579
- Gtf2ird1 (general transcription factor II I repeat domain-containing 1): (TS28, knock-in reporter) PMID:17239664
- Kif26a (kinesin family member 26A): (TS28, RNA in situ) PMID:19914172; (TS28, RT-PCR) PMID:19914172
- Map2 (microtubule-associated protein 2): (TS28, immunohistochemistry) PMID:19646951
- Mapk1 (mitogen-activated protein kinase 1): (TS28, immunohistochemistry) PMID:19914172
- Mapk3 (mitogen-activated protein kinase 3): (TS28, immunohistochemistry) PMID:19914172
- Nefm (neurofilament, medium polypeptide): (TS27, immunohistochemistry) PMID:7918106; (TS28, immunohistochemistry) PMID:7918106
- Pde2a (phosphodiesterase 2A, cGMP-stimulated): (TS28, immunohistochemistry) PMID:19506089
- Phox2b (paired-like homeobox 2b): (TS28, immunohistochemistry) PMID:18351668
- Ret (ret proto-oncogene): (TS26, knock-in reporter) PMID:27334845; (TS28, RNA in situ) PMID:10860579; 1 more
- Slc25a27 (solute carrier family 25, member 27): (TS28, immunohistochemistry) PMID:19646951
- Sox10 (SRY (sex determining region Y)-box 10): (TS28, immunohistochemistry) PMID:18351668
- Tubb3 (tubulin, beta 3 class III): (TS28, immunohistochemistry) PMID:28748208; (TS28, immunohistochemistry) PMID:19914172
- Uchl1 (ubiquitin carboxy-terminal hydrolase L1): (TS27, immunohistochemistry) PMID:12798294; (TS27, immunohistochemistry) PMID:17355878; 1 more
